Organism: Schizosaccharomyces pombe
Source: PomBase single-locus phenotype annotations

Genes whose perturbation gives this phenotype (2):
- tgs1 (RNA methyltransferase Tgs1): tgs1+ (wild_type, Overexpression, cell growth assay) PMID:27388936
- rum1 (CDK inhibitor Rum1): rum1+ (wild_type, Overexpression, microscopy) PMID:7883794

Further genes annotated to more specific terms (8):
cdc18, ade5, ade8, ade7, ade6, ade10, cdc13, ade4

Phenotype: swollen elongated cell with enlarged nucleus
A cell morphology phenotype in which a vegetative cell is swollen, is elongated, and in which the nucleus is larger than normal. The cell contains one nucleus and no septum. In a swollen cell, both length and diameter may be greater than normal, although the cell is only considered elongated if the length:diameter ratio is also greater than normal.
Identifier: FYPO:0005440
Synonyms: elongated cell with enlarged nucleus and increased cell volume; swollen elongated mononucleate aseptate cell with enlarged nucleus; swollen elongated vegetative cell with enlarged nucleus
Parent terms: is a mononucleate vegetative cell; is a enlarged nucleus during vegetative growth; is a swollen vegetative cell; is a aseptate; is a elongated vegetative cell; is a swollen elongated cell
Child terms with annotated genes: inviable swollen elongated cell with enlarged nucleus (9)
